Relations of Homo sapiens CIRBP-AS1 in MSigDB transcription factor motif sets, through Pathway Commons

CIRBP-AS1 has its expression controlled by GTF3A; NRF1; RORA; SP1.